Organism: Mus musculus
Source: MSigDB 2026.2.Mm, GO biological process

Members (8):
Usp7, Alkbh3, Mgmt, Fto, Otud4, Ascc3, Usp9x, Alkbh2

Gene set: GOBP_DNA_ALKYLATION_REPAIR
DNA alkylation repair
Exact source: GO:0006307
